Set: diterpenoid metabolic process
Species: Homo sapiens
Database: Harmonizome dataset GO Biological Process Annotations 2025
Description: The chemical reactions and pathways involving diterpenoid compounds, terpenoids with four isoprene units. (Gene Ontology, GO_0016101)
Link: http://amigo.geneontology.org/amigo/term/GO:0016101
Set type: biological process
Association: gene-biological process associations from curated gene annotations
Measurement: association by literature curation

Genes (27):
- AKR1B1 (aldo-keto reductase family 1 member B)
- RPE65 (retinoid isomerohydrolase RPE65)
- AKR1B10 (aldo-keto reductase family 1 member B10)
- RDH12 (retinol dehydrogenase 12)
- ADH7 (alcohol dehydrogenase 7 (class IV), mu or sigma polypeptide)
- AKR1C3 (aldo-keto reductase family 1 member C3)
- LRAT (lecithin retinol acyltransferase)
- ALDH3A2 (aldehyde dehydrogenase 3 family member A2)
- PLB1 (phospholipase B1)
- AWAT2 (acyl-CoA wax alcohol acyltransferase 2)
- LRP8 (LDL receptor related protein 8)
- ABCA4 (ATP binding cassette subfamily A member 4)
- RBP3 (retinol binding protein 3)
- LRP2 (LDL receptor related protein 2)
- CYP4V2 (cytochrome P450 family 4 subfamily V member 2)
- DHRS3 (dehydrogenase/reductase 3)
- ADH1B (alcohol dehydrogenase 1B (class I), beta polypeptide)
- C1D (C1D nuclear receptor corepressor)
- PECR (peroxisomal trans-2-enoyl-CoA reductase)
- RARRES2 (retinoic acid receptor responder 2)
- ALDH1A1 (aldehyde dehydrogenase 1 family member A1)
- RDH11 (retinol dehydrogenase 11)
- BCO1 (beta-carotene oxygenase 1)
- AKR1C1 (aldo-keto reductase family 1 member C1)
- AKR1C4 (aldo-keto reductase family 1 member C4)
- RDH10 (retinol dehydrogenase 10)
- RDH5 (retinol dehydrogenase 5)
